Organism: Homo sapiens
Source: Harmonizome dataset GeneRIF Biological Term Annotations
Set type: biological term
Association: gene-biological term associations from literature-supported statements describing functions of genes
Measurement: association by literature curation

Genes (120):
ACE ACHE ADAR ADH1B ADRA2A AICDA AIMP2 AMD1 APOE ARG2 AUTS2 AVPR1B BCHE BDNF BRAF CARTPT CBL CCKBR CDH10 CDH9 COMT CREB1 CRHBP CRHR1 CRP
CTNNBIP1 CXCL8 CYP1A2 CYP2C19 CYP2C9 CYP2D6 DBH DDC DISC1 DNMT3A DRD2 EFEMP1 EGFR ESR1 FKBP5 FOLH1 GABRA1 GLI2 GRM1 GSK3B GZMH HSPA5 HTR1A HTR1B HTR2A
HTR2C HTR6 IL6 IMPA2 INPP1 ITGAL ITIH3 ITIH4 LAMP1 LEP LIPA MAOA MAP2K1 MAPK1 MAPK3 MAPK7 NCR1 NCR2 NCR3 NGFR NOS1 NOS1AP NOTCH1 NOTCH2 NOTCH3
NOTCH4 NPTX2 NR3C1 NTRK2 NUCB2 OAZ1 OAZ2 OPRM1 POLB PPP1R1B PRKACB PRKAR2B PTGER1 PTGS2 QKI RAF1 RGS2 S100A10 SAT1 SERPINB1 SLC6A2 SLC6A4 SMOX SMS SRR
TAAR6 TACR1 TBC1D25 TBX19 TGFB1 TGOLN2 TH TK1 TLR3 TLR4 TNF TPH1 TPH2 TTR UCN UPRT VEGFA WFS1 XBP1 YWHAE

Set: suicide
